# BENZALKONIUM

Organism: Homo sapiens
Source: Probes & Drugs

Targets (6):
- FTL (ferritin light chain): biochemical pActivity 4.25
- RORC (RAR related orphan receptor C): biochemical pActivity 4.75
- MEN1 (menin 1): biochemical pActivity 4.85
- KMT2A (lysine methyltransferase 2A): biochemical pActivity 4.85
- MAPK1 (mitogen-activated protein kinase 1): biochemical pActivity 4.65
- TP53 (tumor protein p53): biochemical pActivity 4.85
